# ethopropazine

Organism: Homo sapiens
Source: DSigDB
Evidence: ChEMBL activity

Targets (2):
- CBX1 (chromobox 1): Potency 29.9 nM
- EHMT2 (euchromatic histone lysine methyltransferase 2): Potency 5011.9 nM
